Organism: Homo sapiens
Source: singleCellBase
Tissue: Brain

Markers, PMID 28757360 (2):
- PCP4 (Purkinje cell protein 4)
- PLS3 (plastin 3)

Cell type: Subplate, Brain
Papers: Fusion of Regionally Specified hPSC-Derived Organoids Models Human Brain Development and Interneuron Migration
